# Oligodendrocyte precursor cell, Central nervous system

Organism: Mus musculus
Source: CellMarker 2.0
Tissue: Central nervous system
Condition: normal

Marker genes (1):
- Neu4 (sialidase 4): experiment (PMID 35051311)

Cell Ontology: CL:0002453
Papers: A spatial and cellular distribution of rabies virus infection in the mouse brain revealed by fMOST and single-cell RNA sequencing. Clinical and translational medicine 2022 (PMID 35051311)
